microRNA set: mammary gland involution (GO:0060056)
Species: Mus musculus
Database: miEAA, GO Annotations indirect mature

microRNAs (15):
- mmu-miR-124-3p
- mmu-miR-135a-2-3p
- mmu-miR-136-5p
- mmu-miR-143-3p
- mmu-miR-146b-5p
- mmu-miR-149-5p
- mmu-miR-17-5p
- mmu-miR-19b-3p
- mmu-miR-203-3p
- mmu-miR-24-3p
- mmu-miR-297a-5p
- mmu-miR-301b-3p
- mmu-miR-340-5p
- mmu-miR-34b-5p
- mmu-miR-541-5p
